# xylosyltransferase activity

Organism: Caenorhabditis elegans
Source: Gene Ontology annotations
Aspect: molecular function
Evidence codes: IBA biological aspect of ancestor; IEA electronic annotation

Catalysis of the transfer of a xylosyl group to an acceptor molecule, typically another carbohydrate or a lipid.

Genes annotated directly (1):
- lge-1 (Glycosyltransferase-like protein LARGE): enables, IBA; IEA

Further genes annotated to more specific terms (1):
- sqv-6 (Xylosyltransferase sqv-6;protein xylosyltransferase)

Identifier: GO:0042285
Parent terms: is a pentosyltransferase activity
Child terms with annotated genes: UDP-xylosyltransferase activity (1)
